GO term: cyclin-dependent protein kinase holoenzyme complex
Species: Xenopus tropicalis
Database: Gene Ontology annotations
Description: Cyclin-dependent protein kinases (CDKs) are enzyme complexes that contain a kinase catalytic subunit associated with a regulatory cyclin partner.
Identifier: GO:0000307
Synonyms: CDK holoenzyme
Parent terms: is a serine/threonine protein kinase complex
Child terms with annotated genes: cytoplasmic cyclin-dependent protein kinase holoenzyme complex (2); nuclear cyclin-dependent protein kinase holoenzyme complex (16); cyclin A2-CDK2 complex (2); cyclin B1-CDK1 complex (2); cyclin D1-CDK4 complex (1); cyclin E1-CDK2 complex (3); cyclin E2-CDK2 complex (1)
Aspect: cellular component
Evidence codes: IBA biological aspect of ancestor

Genes annotated directly: part of, IBA (23):
- ccnb2 (cyclin B2)
- ccnb3 (cyclin B3)
- ccnb5 (cyclin B5)
- ccnd1 (cyclin D1)
- ccndx (cyclin Dx)
- ccnf (cyclin F)
- ccni (cyclin I)
- ccni2 (cyclin I family, member 2)
- ccnj (cyclin J)
- ccno (cyclin O)
- ccnp (cyclin P)
- cdk1 (cyclin-dependent kinase 1)
- cdk14 (cyclin-dependent kinase 14)
- cdk15 (cyclin-dependent kinase 15)
- cdk16 (cyclin-dependent kinase 16)
- cdk18 (cyclin-dependent kinase 18)
- cdk2 (cyclin-dependent kinase 2)
- cdk5 (cyclin-dependent kinase 5)
- cdk6 (cyclin-dependent kinase 6)
- cdk9 (cyclin-dependent kinase 9)
- cdkn1a (cyclin-dependent kinase inhibitor 1A)
- cks1b (CDC28 protein kinase regulatory subunit 1B)
- cnppd1 (cyclin Pas1/PHO80 domain containing 1)

Further genes annotated to more specific terms (24):
- ccnb1.2 (cyclin B1 gene 2)
- mnat1 (MNAT1, CDK activating kinase assembly factor)
- cdk19 (cyclin-dependent kinase 19)
- gtf2h2 (general transcription factor IIH subunit 2)
- gtf2h3 (general transcription factor IIH subunit 3)
- ccnt2 (cyclin T2)
- ccnk (cyclin K)
- gtf2h5 (general transcription factor IIH subunit 5)
- ccnt1 (cyclin T1)
- ccna2 (cyclin A2)
- ccne2 (cyclin E2)
- cdk12 (cyclin-dependent kinase 12)
- ccny (cyclin Y)
- ccnb1 (cyclin B1)
- cdk13 (cyclin-dependent kinase 13)
- ccna1 (cyclin A1)
- gtf2h1 (general transcription factor IIH subunit 1)
- ercc3 (excision repair cross-complementation group 3)
- gtf2h4 (general transcription factor IIH subunit 4)
- cdk4 (cyclin-dependent kinase 4)
- cdk7 (cyclin-dependent kinase 7)
- ccnh (cyclin H)
- ripply2 (ripply transcriptional repressor 2)
- ccne1 (cyclin E1)
